# GO0042104 positive regulation of activated t cell proliferation

Organism: Mus musculus
Source: miEAA, miRWalk GO mature

microRNAs (12):
mmu-miR-362-5p mmu-miR-466h-5p mmu-miR-122-5p mmu-miR-9-5p mmu-miR-1a-3p mmu-miR-125b-5p mmu-miR-324-3p mmu-miR-425-5p mmu-miR-26a-5p mmu-miR-136-5p mmu-miR-24-3p mmu-miR-15a-5p
